carbohydrate:cation symporter activity
Mus musculus, miEAA, miRPathDB GO Molecular function mature

microRNAs (2):
mmu-miR-141-3p, mmu-miR-200a-3p
